Organism: Homo sapiens
Source: miEAA, GO Annotations indirect mature

microRNAs (5):
- hsa-miR-335-5p
- hsa-miR-155-5p
- hsa-miR-296-3p
- hsa-miR-181d-5p
- hsa-miR-26b-5p

microRNA set: 3-keto sterol reductase activity (GO:0000253)
